Compound: PHENYLPROPANOLAMINE
Species: Homo sapiens
Database: Probes & Drugs

Targets (13):
- ADRA1A (adrenoceptor alpha 1A): agonist; biochemical pActivity 5.01; drug target
- ADRA1B (adrenoceptor alpha 1B): biochemical pActivity 5.02
- ADRA1D (adrenoceptor alpha 1D): biochemical pActivity 5.07
- ADRA2A (adrenoceptor alpha 2A): biochemical pActivity 6.56
- ADRA2B (adrenoceptor alpha 2B): biochemical pActivity 5.55
- ADRA2C (adrenoceptor alpha 2C): biochemical pActivity 5.14
- ADRB1 (adrenoceptor beta 1): agonist
- ADRB2 (adrenoceptor beta 2): agonist
- DRD1 (dopamine receptor D1): partial agonist
- HTR7 (5-hydroxytryptamine receptor 7): biochemical pActivity 5.15
- SLC6A2 (solute carrier family 6 member 2): releasing agent; biochemical pActivity 7.45; drug target
- SLC6A3 (solute carrier family 6 member 3): biochemical pActivity 6.52
- TERT (telomerase reverse transcriptase): inhibitor
